Organism: Xenopus tropicalis
Source: Alliance of Genome Resources disease annotations
Evidence codes: IEA electronic annotation

Associated genes (1):
- tmco1 (transmembrane and coiled-coil domains 1): implicated via orthology, IEA based on Tmco1 (Mmu)

Further genes annotated to more specific terms (1):
rab5if

Disease: craniofacial dysmorphism, skeletal anomalies, and mental retardation syndrome
A syndrome that is characterized by abnormal development of the brain and structures in the face and torso including facial dysmorphism, intellectual deficit costovertebral abnormalities, and delayed development of speech and movement (motor) skills.
Identifier: DOID:0081072
Synonyms: cerebro-facio-thoracic dysplasia; cerebrofaciothoracic dysplasia; CFSMR; craniofacial dysmorphism, skeletal anomalies, and impaired intellectual development syndrome; Pascual-Castroviejo syndrome; TMCO1 defect syndrome
Parent terms: is a intellectual disability; is a syndrome; is a Multiple Abnormalities
Child terms with annotated genes: craniofacial dysmorphism, skeletal anomalies, and impaired intellectual development syndrome 1 (1); craniofacial dysmorphism, skeletal anomalies, and impaired intellectual development syndrome 2 (1)
